Factor: Tet2 (tet methylcytosine dioxygenase 2)
Species: Mus musculus
Database: ChIP-Atlas target genes
Method: ChIP-seq peaks within 1 kb of the transcription start site, averaged over public experiments; at most 1,000 genes are listed

Genes ranked by mean peak score (1000):
Micu2, Stag3, Gpc2, Rps29, Ptprs, Kmt2a, Pom121, Hjurp, A730008H23Rik, Spop, Sspn, Hdac2, Rnf130, Ciart, Smap1, Tada1, Kdm3a, Neto2, Aip, Zfp280d, Gpbp1, Zfp692, Oasl1, Rab8a, Celf1,
Txnip, Obi1, Usp32, Usp10, Cetn3, Padi4, Uqcc2, Mga, Arpc2, Inafm2, Kif2a, Akap11, Ddhd2, Nsun3, Tmed3, Appbp2, Gtf2ird2, Mllt1, Atp1a3, Klhl22, Pcmtd2, Snx15, Ttc32, Eif5a2, Smg1,
Asmt, Usp16, Rabl6, Cnot8, Ehd1, Pou2f1, Ski, Tubd1, Rps6kb1, Zbtb40, Npm2, Abca1, Anapc11, Alyref, Stx4a, Naaa, Clptm1l, Ube2q1, Cyb5b, Dhrs11, Cmc1, Usp47, Ccdc85c, Zcwpw1, Rheb,
Ahi1, Ppm1d, Rsbn1, Kbtbd6, Trappc10, Hspa4, Fbxo33, Celsr2, Trim44, Lrrc58, Ube2q2, Ctdsp1, Snx18, Telo2, Pdxp, Vps4b, Tmem185b, Meiosin, Bod1l, Tcam1, Pemt, Myl4, Cltc, Cdc27, Lmnb1,
Bmp7, Sec23ip, Cops7a, Wdr43, Pfn4, Eif4a1, Wdr5, Capn10, Lipe, Snx27, Foxred2, Abca13, Dgat2, Fer, Ciao2a, Odad1, Nfe2, Kbtbd7, Slc15a3, Tesmin, Ubfd1, Ears2, Csde1, Ppm1g, Rfx3,
Ap1ar, Rad50, Sypl1, Atmin, Romo1, Nfs1, Gdi2, Usp31, Dynlt2a2, Dynlt2a3, Stt3b, Mob4, Tasor, Ubr5, Sde2, Eapp, Serp1, Eif2a, Pacs1, A430005L14Rik, Gpr176, Crebzf, Picalm, Gas2, Fancf,
Brpf1, Saysd1, Ssbp4, Mrs2, Polg, Asxl2, Ercc6, Slc16a6, Nin, Arsg, Cdk5rap3, Ccnj, Arpc3, Man1a2, Fitm2, Retreg2, Cnppd1, Brf1, Tex14, Dhrs13, Atxn2l, Sfi1, Arl8b, Ppp2ca, Prpf3,
Sirt6, Parp11, Usp6nl, Psmd12, Ermardl2, Dnajc27, Rab6a, Spi1, Ugp2, Tmem80, Deaf1, Tcte3, Rpia, Gatad1, Taok2, Ccdc62, Golim4, Snx1, Gtf2a2, Clcn3, Hyou1, Slain2, Prps1l3, Mipol1, Dhx40,
Celf6, Tmem131l, Rab5if, Azin1, Strn, Med31, 4930563E22Rik, Pram1, Wsb1, Dclre1b, Ap4b1, Ap5s1, Slc7a5, Hormad1, Luc7l, Klf11, Xrra1, Spcs2, Prmt3, Rc3h1, Adnp, Exd1, Chp1, Sbk1, Bcl7b,
Polr3h, Trim41, Birc6, Mesp2, Ilf2, Lcorl, Wipf2, Pyurf, Wdfy1, Zfp623, Ppm1e, Nr3c1, Nfat5, Tmed2, Atl3, Pogk, Ermardl1, Uspl1, Akap13, Trim33, Ppm1a, Pa2g4, Clns1a, Hipk1, Hal,
Ercc6l2, Pik3r2, Prss27, Tmem250, Slc33a1, Polr2j, Zfp428, Mapk14, Lmna, Gmfb, Tsn, Nprl3, Foxn2, Nmt2, Fam185a, Ccdc146, Slc25a28, Arih1, Camta1, Smc1b, Glrx5, Cilk1, Klhdc4, Rps6ka5, Znrf1,
Gm27021, Emc8, Cox4i1, Abl2, Exosc10, Phf20, Gde1, Npas4, Arfgef2, Bola1, Washc4, Dap3, Pcbp2, Shld2, Glud1, Cpeb2, Zc3h6, Vps16, Pced1a, Ifrd1, Supv3l1, Cyp46a1, Tmem147, Tmx4, Cep295,
Borcs7, Zdhhc20, Errfi1, Kdm4c, Aebp2, Tpst1, Ddx20, Sirt1, Phf7, Bap1, Slc25a25, Syt14, Pnkd, Sil1, Laptm4a, Top1, Ilkap, Polk, Cert1, Odad4, Ddhd1, P2rx1, Mtmr10, Riok2, Vps11,
Utp18, Mbtd1, Notch2, Rae1, Pus7l, Irak4, Slc25a32, Dcaf13, Gna13, Cnksr3, Cnot6, Chst12, Dync2i1, Spty2d1, Wwox, Nek4, Ywhag, Gpr180, Mtmr7, Prmt6, Ash2l, Lnpep, Rnf149, Tmem181a, Ptbp3,
Prkag2, Usp36, Rrp1b, Nhlrc2, Dclre1a, Naa30, Cep41, Dync1h1, Ublcp1, Vrk1, Mfsd1, Snx5, Mgme1, Stpg2, H2aj, Rab33b, Zbtb44, Pelo, Trim37, S100a8, H4c14, Fbxw7, Fbxo9, Prkag1, Acvr1b,
Naif1, Zfp438, Trip4, Mars2, Rap1gds1, Lonp2, Slc26a2, Degs1, Tmem198, Chpf, Gabpb1, Itprid2, Tnfsf14, Hilpda, Dusp7, Atrn, Spata22, Atxn7, Paqr7, Senp8, Myo9a, Slc12a2, Zfp451, Spag9, Ubtd1,
Mms19, Rbm39, Shoc2, Bbip1, Rxylt1, Fnta, Ahcyl1, Sirpd, Psmd3, Mlec, Strip1, Tent4b, Ppp1cb, Atf7, Papolb, Camp, Mettl23, Calm1, AI467606, Map2k7, Yars1, S100pbp, Rap2a, Papola, Scand1,
Cnbd2, Snx3, Rdm1, Rab10, Kri1, Tmem64, Clk4, BC049762, Oxsm, Rassf1, Fkbp9, Cherp, Hsf1, Bop1, Pgrmc2, Mak16, Lonrf1, Fubp3, Tut7, Per3, Taf3, Dcp1a, Tank, Slf2, Actr3,
Tsc22d1, Trem1, Cacng2, Ube2n, Rasal2, Pbx3, Ddx5, Mapk8, Ankrd24, Ppp4r3b, Usp22, U2surp, Trappc14, Asb7, Kmt2c, Cyb561d1, Htra2, Setdb1, Mctp1, E2f8, Orc5, Strn3, Heatr6, Tcf25, Nherf1,
Mettl9, Zfp94, Gnai3, Cry1, Fbxo28, Atf4, Osbpl5, Prmt5, Ylpm1, Uchl5, Ro60, Abhd18, Zfp213, Hexa, Dhrs9, Nomo1, Nrbp1, Ngly1, Ranbp2, Mlycd, Snd1, Lipt2, Hp, Ubac2, Rab11fip1,
Orc4, Mbd5, Ap1b1, Wdfy2, Esyt2, Tex19.1, Pygo2, Ssbp2, Tmem65, Siah2, Ppp2r3a, Vdac1, Elp5, Ctdnep1, Gan, Rdh14, Ccnl1, 2300009A05Rik, Tnrc6a, Gorasp2, Bcas3, Zfc3h1, Smap2, Pnkp, Triobp,
Morc2a, Pabpc1, Bbs2, Gclm, Baz1b, Sfr1, Thrap3, Abcf2, Ppm1l, Timm13, Gtf3c6, Bicdl1, Ufsp1, Rnf139, Ermard, Ube2i, Pla2g6, Nktr, Csrnp2, Bcap29, Med13, AB124611, Terf2ip, Kars1, 0610030E20Rik,
Rybp, Raver1, Snrnp48, Rock2, Pik3c2g, Parp6, Rraga, Ints6, Polr2a, Ctcf, Cnot11, Arrb2, Hsf2, Klf10, Aldh3a2, Fam98a, Krcc1, Lsm14a, Actr2, Smim14, Gtf2f2, Tmem229b, Tfap2c, Pgls, Ptp4a3,
Ccdc134, Camsap2, Rap2b, Skil, Mrfap1, Minpp1, Fbxw11, Mia2, Btbd1, Galk1, Xxylt1, Mtdh, Arglu1, Nme1, Gpx1, Edem1, Gadd45g, Atp6v0a1, Ube2g1, Psmc2, Dnajc2, Ints3, Gm17266, Trim24, Eif4a3,
Zc3h15, Them6, Dstyk, Cfap97, Rmnd5a, Slc39a10, Msra, Lemd3, Dazl, Ubap2l, Ltap1, Scrib, Fchsd2, Ap4s1, Tex10, Eif1, Cap1, Stx16, Cbx3, Xpo6, Rcbtb1, Pdcd4, Nbea, Ddx52, Vps29,
Rad9b, Dnajc11, Crk, Esrrg, Rbbp6, Pdcd6ip, Orm1, Tasor2, Taf5, Ost4, Zmym6, S100a9, Psma6, Casd1, Nefh, Ndrg1, Mideas, Srsf4, Dgkz, Slc17a4, Nr1d2, Wdr45b, Prkar2b, Pip4p1, Mapk6,
Agpat2, Mbd3, Tnpo1, Slc22a5, Srsf2, Bambi, Pira6, Zfp687, Mtmr2, Cers6, Pfkfb3, Fbp2, Tmem120b, Cbll1, Txndc16, Gpr137c, Ccnt2, Zfp800, Smad6, Atp1a1, Ifrd2, Aacs, Akap10, Repin1, Nfkbiz,
Otud7b, Map3k9, Mfsd11, Hapstr1, Trim65, Trappc8, Pold3, Ubap2, Ppp1r12b, Trem3, Pim3, Btg3, Tsnax, Rhobtb1, Chchd6, Tomm20, Plpp6, Spata6l, Ppm1h, Pcdhgc3, Rrn3, Naa35, Slc12a6, Mmaa, Fam53c,
Gstt2, Cdip1, Cbl, Srcap, Hnrnpa2b1, Mgst1, Ccny, Dpy19l3, Lamp1, Xpo5, Slc25a1, Polh, Zscan25, Fam220a, Zfp217, B3galt6, Trpm7, Rmdn1, Thap2, Ythdf3, Sdf4, Castor2, Trim28, Herpud1, Rrs1,
Epc1, Adk, Rab1a, Kdm5b, Pllp, Med26, Atic, Mex3c, Commd3, Rps20, Ptp4a2, Nudt3, Ccdc166, Arhgef5, Myl6b, Ppp1r12a, Kbtbd12, Strap, Ldb1, Ssbp1, Hcfc2, Klhl21, Igf2r, Tet3, Rab18,
Atp6v0d1, Fam227b, Dtwd1, Sec62, Slc15a4, Rbm14, Gm21992, Nr6a1, E2f6, Ywhaz, Jph1, Dnajc10, Rfesd, Pin1rt1, Pak2, Atrnl1, Rp9, Mef2a, Klhl24, Sprtn, Rps19, Exoc8, Relt, Jag2, Unc13d,
Ptpdc1, Sdad1, Herpud2, Ms4a3, Dnajb12, Slc35a1, Cdca7l, Hhex, Ppp4c, Mapre2, Bard1, Myef2, Ap3m1, Mtf2, Arl15, Plcg1, Mesd, Stag1, Psmd7, Ctps1, Ppm1f, Zfp595, Xtbd1, Tfrc, Med7,
Cebpb, Letm2, Prpf19, Kcnu1, Kctd13, Dmrta1, Chst11, Kcnd3, Ubn2, Mylip, Hipk3, Rapgef6, Ddx17, Tial1, Nudt9, Nmi, H2bc21, H2ac20, Pcf11, Lemd2, Ints15, Calr3, 1700030K09Rik, Vapa, Uhrf2,
Ivns1abp, Sephs2, Crtc1, Rab28, Prkci, Ppia, Ece1, Tmem175, Gak, Tia1, Sdhaf2, Cpsf7, BC048403, Zc3h18, Ado, Arl6ip1, Amz2, Vti1b, Ubr3, Insig1, Ccar1, Mtmr14, Mcl1, Ovgp1, Ddx50,
Ptpn12, Ubp1, Matr3, Cluh, Ccne2, Ccdc97, Cmss1, Tle3, Itsn2, Ehd4, Pias3, E4f1, Cst3, Abca3, Abca17, Slc44a1, Khdrbs1, Stk31, Prss21, Tmem170b, Pira7, Pira4, Pira11, Gm14548, Gspt1,
Ptcd1, Cpsf4, Cstf2t, Atp6v0a2, Zdhhc17, Sfswap, Rnf220, Rpp25, D16Ertd472e, Dcaf5, Cfdp1, Zfp292, Ino80, Calm3, Tbc1d24, Eif4ebp1, Yy1, Gchfr, Fnip1, H2bc27, Tbpl1, Trerf1, Shcbp1l, Wtap, Tpt1,
Tram1, Tomt, Lamtor1, Gm527, Rasgrp2, Mrto4, Emc1, Atxn7l2, Zbtb11, Hacl2, Tmem170, Ccdc71l, Ikzf1, Nus1, Rpl36al, Mgat2, Dvl3, Cct8, Dnajc25, Setx, Ube2d3, Rnf44, Lrrc8a, Dipk2a, Lrrc1,
Pla2g12a, Mei1, Gar1, Rev1, Trir, Phlda3, H13, Tssk6, Ndufa13, Idh1, Ppme1, Mtch2, C2cd3, Slc39a13, Arl14ep, Ncoa5, H4c3, Cdk19, Cox5a, 2310022B05Rik, Zhx1, Lrrfip1, Pus1, Cnbp, Srsf1,
Hdgf, Wbp1l, Pon2, Map3k5, Hmgn2, Gars1, Hmgxb3, Carhsp1, Runx3, Qdpr, Ppat, Paics, Cep43, Sntb2, Doc2b, Ccnyl1, Zdhhc23, Eif3a, Mta2, Polr2g, Yipf2, Timm29, Tbrg1, Slc35e3, Lrch4,
Prpf40a, H3c15, H3c14, Arl6ip6, Mfap3l, Adss, Topbp1, Med23, Ints10, Eif4e2, Me2, Wrnip1, Caprin1, Taok3, Pdss1, Ppp1r2, Rab14, Nckap1, Ube3d, Polr3g, Mblac2, Peak1, Mis18bp1, Hmg20a, Pygl
